Organism: Homo sapiens
Source: Harmonizome dataset DISEASES Text-mining Gene-Disease Association Evidence Scores
Set type: disease
Association: gene-disease associations from automated text-mining of biomedical literature
Measurement: association by text-mining

Genes (1552):
FMR1 MECP2 ATRX AFF2 OPHN1 DLG3 SLC6A8 PTER ARX PQBP1 ALDH3A2 ARHGEF6 FXR2 CDKL5 IL1RAPL1 RAI1 UBE3A PRSS12 L1CAM GAMT TSC2 GDI1 CC2D1A SHANK3 DHCR7
RPS6KA3 OCRL KDM5C PAK3 FXR1 CUL4B NRXN1 SYNGAP1 DCX GRM5 SLC16A2 DYRK1A NIPBL PCDH19 PAH PHF8 SRGAP3 FTSJ1 PAFAH1B1 EHMT1 PIGV TSPAN7 CRBN PEPD APPL1
KCNG1 SMC1A PDLIM1 ARHGEF9 CYFIP1 NDP UPF3B DYM ACSL4 SMC3 PHF6 TSC1 CREBBP ZEB2 FKTN SMARCA4 NEXMIF ARID1B AGA TRAPPC9 HRAS DAG1 STXBP1 PAX6 TMEM185A
CLN8 TBC1D24 MCPH1 AP1S2 CASK CHRNA7 HPRT1 IQSEC2 ASPM ARHGEF7 SLC9A6 LAMP2 POMT1 SMS ZNF81 SMARCA2 UBE2A FOXG1 DMD PTCHD1 ZCCHC12 ZNF41 NAGLU SHANK2 NXF5
PIGO FKRP SLC9A7 SHROOM4 MED12 UBR1 ARHGAP18 WDR62 CDK5RAP2 TRPV6 ZNF674 TBR1 TUSC3 ARHGAP1 SRGAP2 CBS NTRK1 ZMYM3 STARD13 TCF4 GK NLGN3 PMM2 NUFIP2 MEF2C
QDPR MAOA MAP1B ZC3H14 DSCAM CCDC22 NLGN4X GABRB3 MED13L NF1 BBS1 VCX3A LAMA2 SOX3 SPG11 POMT2 RAB3GAP1 AP1S1 HSD17B10 DDHD2 TXNL4A GPHN DOP1B PGAP2 STS
CYB5A SCN1A DCAF17 EP300 NPAS4 TBX1 SULT2B1 CEP290 KCNQ2 SNRPN GRIA1 DAXX ZBTB18 CHRFAM7A BBS4 ADGRG1 SMARCA1 WT1 NSUN2 ZDHHC9 VCX3B NR0B1 KMT2B AGTR2 WDR81
WDR45 GRIA3 ZNF711 WBP11 MTOR SUOX SETD5 PHF21A SIL1 IDS GTF2I VLDLR BBS2 RAB39B RAC1 BDNF LETM1 MAN2B1 GTF2IRD1 RAC3 HUWE1 FRMPD4 IKBKG AP4E1 NPHP1
NHS ZFYVE26 ARL6 ADSL ATP8A2 MPP3 CHD8 NIPA2 RELN AUTS2 OFD1 HDAC8 NRCAM CACNA1A ZDHHC15 CNTNAP2 WDR20 ARSL IL1RAPL2 NXF1 CNTN4 ASPA POMGNT1 YWHAE ITSN1
ATP1A2 NLGN1 AHI1 PIGL CC2D2A CTNND2 NGF CNKSR2 EXOC6B SKP1 SHANK1 NDE1 MAST4 DMRT1 AP4M1 UPF3A CYFIP2 RAD21 KCNJ6 CUL4A HMOX2 KDM6A UBE3B UBE2S TMEM47
PRRT2 HDAC4 GATM NUFIP1 NXF2B NXF2 RASGEF1B ELN ALX4 H3-3B H3-3A STIL CLN5 FLNA LRRTM2 AMMECR1 NSD2 ALDH5A1 TBCE COX20 OTC SMARCE1 TSHZ1 LIMK1 FSIP1
SATB2 CREB1 MANBA PGK1 MBD6 HNRNPU ZC4H2 UBE2K AP4B1 ATP10A ZMYM6 CDC42 VCX2 MCM8 FOXL2 CHD7 TUBGCP5 LAX1 ZBTB24 MAN1B1 INPP5B VPS13B CAMKMT SHOX DLX5
CA2 TRPS1 ZNF407 MPPED2 H3-7 TBC1D7 GRM1 AGO1 CPAP FGF19 PLEKHG3 ZNF124 PTPN11 SIM2 TAT RAB40AL GRIN2B GNPAT GALT CLIC2 PCDH10 EMX2 INPP5E KCNC3 DICER1
ARHGAP11B MBTPS2 NAP1L3 UROC1 ZNF630 THOC6 RNF181 NPAS3 ATCAY DLGAP2 KLF13 CYP27A1 EIF4A3 GABRD SLC2A1 GATAD2B DIPK2A RAB3A PTS ANOS1 PRKN STEEP1 TMEM161B TM2D3 APPL2
LYSMD3 PGPEP1L SESTD1 ARHGAP39 THUMPD3 NHSL2 MRPL34 CC2D1B ZNF528 BTBD6 GRIK4 BRWD3 MKKS MTMR10 KCNJ16 DNAH8 ARFGEF2 NLGN2 FSHB MED13 PYCR1 AMER1 OTUD7A B3GLCT ANKRD11
ZNF778 SNX14 GNAS GABRA5 CHST7 ST14 NIPA1 ZBTB21 GAA SHH BCOR KIF26B AVPR2 PRODH MTFMT MPLKIP HOXA1 TMEM67 INPP5A MED23 MAP2K2 EVI2A GIT1 KCNT2 SPACA5B
VCX ZNF182 THOC2 CDH15 RPS6KA6 NEU1 NDUFB11 RABL2A RABL2B AKT1 IDUA F10 TRPC5 ITPR1 CA8 SLC25A43 POMC RNMT RAD54L2 MNX1 WDR5 EVI2B BBS5 LRRN1 TUBA1A
GLRB CLCN5 AGO2 GLI3 PRORP GAN KCNJ10 MAPT IGSF1 SRPX2 XG DYNC2I1 IYD ZC3H13 HCFC1 SRY NSUN6 PCMTD2 COMMD8 NELFA TBL1X TMCO1 PAPOLG ALAS2 NXF3
AHDC1 PCDH9 GPRIN2 TAF2 KANSL1 SLC35A1 AP4S1 DNMT3L C1QBP NAALADL2 MAGOH VIPR2 COL4A5 PIGM ALG2 TMEM130 PPM1B LIG3 NSUN4 RAB3GAP2 BLTP1 SLC8A3 SPPL2C SETBP1 ANK3
SCN2A EFNB1 VCY VCY1B CNTLN NOP2 SPOPL AR MACROD2 SPMIP3 FAM168B UBL7 DRC8 PREPL ZNF672 EMC8 LINC01587 PCBD1 NICOL1 GMPR SPTAN1 MAGOHB DNM2 PEX16 PNPLA4
SGSH DYNC1H1 FGF13 PKN1 ZMYM4 STAU1 CHD2 BBS12 ZNF252P NUDT14 CAT BSCL2 DYNC1LI2 AMER3 STRA6 GTF2IRD2 SCN8A ATP6AP2 VPS53 ZKSCAN7 TXNRD2 XDH PPT1 GPC1 FA2H
PNKP KIF17 IGF1 EFTUD2 PJA1 DBN1 GPC5 SKIC3 MAP2K1 KIF5C KIFBP VPS37D CORO7 PPFIA3 METRNL GTF3C3 C9orf40 CARNMT1 ZFHX4 TTLL11 TAB3 FAM120C ZNF44 PTEN WIZ
PRDM10 EMX1 ARSA NSUN7 MAOB RPGRIP1L FOXP2 CAMTA1 IRAK1 MFSD8 THRB CLASP2 ARHGAP11A ALDH18A1 SLC25A22 PCDH20 SGCE NFASC ZDHHC14 GLDC ATAD1 ZNF212 RAP2C RTCB H4C3
H4C2 H4C1 H4C6 H4C5 H4C4 H4C12 H4C11 H4C9 H4C8 H4C15 TRAPPC8 ARID1A H4C14 AP5Z1 H4C13 MRM2 H4C16 MORN4 RIPPLY3 SNX3 CACNA1C DIPK2B GMPPA PRRG4 CLK2
NCS1 PAK1 NCOA2 JARID2 GABRG2 ZNF519 ZFR2 NCAPH2 WDR7 SCOC ENOPH1 C17orf67 ICE2 DIP2B BANF1 COX16 CPVL HTN3 TBX4 BDH1 PLP1 B3GALT6 RANBP9 CGGBP1 HOMER1
NLGN4Y AGO4 KCNK9 DOLK RBM8A MAGT1 GRIA2 PCDHB4 SLC12A6 SERBP1 GLRA1 CDK16 GTF2H4 SCN3A AGPAT2 APP LINC01551 ZNF271P ZXDB CTDNEP1 FAM156A VSTM2B SMARCB1 SPTBN1 DLX1
FBXO28 CYB5R4 SHROOM3 CLN3 GUK1 CAPRIN1 CARS1 OTX2 NCAPG2 AFF3 HESX1 LMO1 GUSB POLA1 CDK5R1 PRMT1 RORB GIT2 MRPL43 ZNF536 TTLL6 ZRANB1 PPP2R2D HAPSTR1 UXT
TEFM ADNP POU3F4 ARHGEF4 USP11 RBM10 TBCD SLC17A5 GOLGA6L2 SLC25A5 ZBTB20 CYB5R5 CHD6 TECR CDH9 ASRGL1 SOD2 CUTA GABRG3 CTNNA2 CYB5R1 TAP1 MAP1LC3B2 USP9X SNAPC3
WDR4 MRPS18A ESYT2 SEH1L LRCH4 PTGR3 STRIP1 STRIP2 CPEB1 GFAP ARHGAP24 ZDHHC12 RPS6 CXXC1 PIGT CLCN2 NSUN3 KCNT1 HERC2 NFRKB PEX5 FOXP1 CYB5R2 CHRNA4 TAFA2
UBTD2 GPRIN3 PTH PEX7 CHAT SKIC2 TP53TG3 TWNK PRPS1 PIGW TRMT10A ENKUR RNF180 GCH1 METTL3 HEPACAM2 BTD ALDH7A1 ZNF74 NRF1 MBD5 SCMH1 MTRFR MAP4 RCAN2
MAMDC2 TRPM1 ZNF397 ATPAF2 MPST PVALB DOCK7 G6PD IPO13 MMD TOR1A TASL CPED1 PDE4D AGO3 DPAGT1 AMPH TMPRSS5 SC5D PIGP CDX4 SPG21 REPS2 SYN1 PARP11
UBE2QL1 MKRN3 TUBB2B MYO5A SH3GLB2 CAMK2A PNCK NXPH2 EXT2 GOLGA8G GOLGA8F GOLGA8EP MOCS1 TDRD3 ERLIN2 CBX5 ZIC1 ARC SMCO4 USP34 DMPK MAP2 NCK2 BCKDK FOXC1
SLC25A15 SLC4A4 ZNF236 GORAB EN2 MTHFR MYT1L DGCR6 DIO2 HYCC1 NTNG1 CNTN6 SRD5A3 TLNRD1 TCTN2 ZXDA KDM5D SLC35B4 ZRANB3 GSE1 PCDH17 ASCL1 BBS7 LYRM4 ASIC2
KCNQ3 GPC3 FGFR3 POMK SH2B1 TF CDKL3 ZNF629 ZNF569 ZNF763 ZNF501 NRBP2 NSDHL CLMB TRAPPC10 FRAS1 DND1 GRIN2A SIN3A CHD3 TMEM164 NKX3-2 EXD2 TBC1D20 NSD1
PRKG2 HEMK1 CNIH2 ASS1 GTF2H5 FBN1 AOX1 P2RX2 ABCA7 MOCS3 HIRA WDR13 GCDH EPC2 TENM1 FRA10AC1 PLEKHB2 ZNF214 CCDC85C AFF1 CEP76 TTI1 WHAMMP3 SEMA3A ASB12
PANK4 PC PRKAR1A ANK1 SUPT6H GPX1 PCNT ATM NBN PGAP1 SOS1 LHX4 TECPR2 CAMK2G CCBE1 SLC9A1 NTNG2 NDUFV3 FGFR2 GPX5 ZBTB7C ASL RAB9B KAT6B GPX4
BCL6B INS GLUD2 LUZP2 INE1 FMR1-AS1 H3C3 H3C1 H3C6 H3C10 MTR KCTD11 SUGT1 KIF1A ZNF396 VPS4A RWDD2B LYPD6B PSG3 PPP1R9B GALR1 DNMT3B KATNAL1 THYN1 DEAF1
ZFPM2 DNAJC6 DLG4 AKT3 CASKIN1 WASF1 COPRS SOX5 WNK3 CALM3 TEX28P2 CALM2 TEX28 OMG RBFOX1 RCAN1 CLIP2 THRSP CHRAC1 MGAT4C DOC2A IFT122 FLII CTNNA3 CALM1
FOS KDM2B PPFIA1 GRINA HNRNPDL GRIK2 LFNG LRFN5 LATS1 PJA2 ACSL3 SCML2 UBE2H CASC3 EIF2S3 GLB1 ADAM21 FILIP1 FTCD LRRC37B KRABD4 SUSD6 RAB2B TPP1 STK32B
ZIC4 CNDP1 MYEF2 ERCC6 PLLP NEDD4 ARL13B SHOC2 GATD3 MAPK8IP1 HNF1B PCDH12 PGM3 GPD2 F9 SYNGR2 NEUROD2 SUPT16H CDH18 PEX10 PRMT3 GATA4 HNRNPC ARSH SPACA5
MLYCD NRK WHAMM LARP7 SLC39A9 TCF20 CLVS1 XPO1 HOXD13 POFUT2 S100B POU1F1 TBX6 TIMM9 NXT2 C12orf57 ERG28 KDM7A ZNF516 TBC1D25 SMC5 RTL9 PPP2R2C BCS1L SOX8
PFN1 NTAN1 IGF1R ABHD14A MSL2 OSTF1 NCLN FBXO45 KCNJ12 NHSL1 SEMA3F PURA DSCAML1 MRE11 DDX11L8 DDX11 CRACR2A WAC DOCK3 FNDC3A SNX13 LHFPL3 MEIS2 ZCCHC14 GZMM
CDKN2A ZNF423 ERMP1 SUZ12 SRPRB QTMAN TRARG1 BCL11A KANK1 AQP2 MCM3AP NDEL1 NCK1 UPF2 SGCZ ERCC2 GAD1 DLX6 RIBC1 SNTG2 GPS2 MCF2 RHEB ZNF157 ZNF436
ZFP90 GNRH1 TBX2 COQ4 FBXL5 REEP1 HMGN3 WASHC5 DCP2 CACNA2D2 GRIK1 NDN ADD2 ALG13 SPOCK3 GPX7 MYLIP OR13H1 LRP5 CYB5R3 KLF8 KIF3C PFN4 EFNB3 RUNX1
SNX8 IL1RAP CPLX1 CTCF IMMT ZNF592 LRMDA NFAM1 FARP2 ODAD2 MYLK2 EIF4E RCAN3 SYTL4 MBD4 AMY2B SMG6 FARSB SALL1 MAB21L2 ST3GAL3 PCDH18 TUBB6 ERCC8 SHOX2
TFDP1 MMP12 SLITRK5 USP25 VPS26C SLC4A5 DDX21 ARHGDIG SLC1A3 CAGE1 RNPS1 HTR1A CTDP1 CYP26B1 NRN1 ARF6 CRLF3 CLN6 FAN1 OFCC1 AKR7A2 CCDC50 RAB26 TTC28 PLCH2
TIAM1 SYCE1 PNPO SPAST FMN2 KIF13B PLPP1 CALB2 TSPAN9 NR1H4 OCA2 BCAS4 GLRA3 HADH HEPACAM PAFAH1B3 PDP2 THRA FERD3L RALGDS CETN3 ALDH3A1 DCAF5 DMAP1 ZMYND11
PIGH FBXW11 TRMT1 PI4KA ATR OTX1 SECISBP2 NFIX NR2F1 KLF9 SALL3 GRIK5 SH3GL2 FOXB1 NKX2-1 SNX6 LIN7A CHM ROBO3 SLC1A2 GOLGA2 CEP135 ARHGAP15 TSPAN3 ARHGAP44
ADAMTSL1 AFP NRXN3 HCN1 BACE1 NES SOD1 SRM VPS37A RPS6KA1 PDHA1 L2HGDH EXOSC3 SPG7 SOX10 TOP3B CAPN6 TRIM15 KCNAB2 SLC39A10 DSCR4 EPPIN ALG11 SIM1 ACOX2
SLC4A10 PTCH1 SPON1 PDZRN3 CDH10 ZIC5 WIPF2 ASXL3 KHSRP HMCES GZMH CALB1 TRIM10 NEUROD6 TTC8 MAB21L1 IL5RA ETS2 CHD1 CYBB TH NUCLEOLIN COPS3 DYRK1B EAPP
PFN2 TBL1Y SLC3A1 SLC6A5 GRIA4 SLC6A12 APRT MKS1 DYRK3 LAMC3 GALNS WWOX EZH2 TBX22 SLC1A7 TRAF7 FBN2 ACHE ATP2B2 CCT8 ATP6V0A2 NAA10 MCOLN1 SOX11 TNRC6B
AMELY RPH3AL DDX20 APTX PPIE FAM111A GART BBS10 BPTF PRPF40B ZDHHC13 SAR1A GABARAP CHD1L ESCO2 CYP2U1 NIT2 ESD PACS2 HSBP1 CFAP410 ITM2A CPQ SLC35C1 OTUB1
RAP2B RASA3 HPD IGFBP3 DMGDH ENO2 ALX1 RAB1B RFC2 PORCN TBX3 KCNA3 RIMS2 GALNT16 DMXL2 SIAH2 PRKD1 BAZ1A FAM215A PRKAB2 MDGA2 GLUD1 SLC9A9 PHYHIP TRIM26
FGD1 ZFR DCXR NXPH1 DLK1 SYP FUCA1 ZNF24 CRHR1 RLIM ASMT SYNJ2BP LRP1B ARF3 NSUN5 ALG8 EIF4E3 PACS1 STAG2 KIRREL3 BTAF1 EVX2 HDAC9 NPTX2 DPP6
POP4 DLGAP1 SLC12A5 SPR SRGAP1 EFHD1 CHRNB2 SLC1A6 CUL1 TP53 CHKA TMCC1 POU3F3 ASAP2 KCNK17 OBSL1 FN1 AMTN MYT1 RIT2 SSR4 CP B3GALNT2 ACAT2 GABRR2
TBCC VGLL3 TMLHE ALDH1A3 KLF10 CDK19 MBP CBL TTC3 JMY TPPP GSK3B TLE2 ACOX3 PITX3 USF2 CNNM2 MCF2L ELOA AAAS CDK8 PITPNB CHRM5 SLCO3A1 EPM2AIP1
RAD50 KPTN FOXK2 ATP13A1 TRDMT1 CPLX3 HABP4 SECTM1 PACSIN1 COL6A1 POLR3G RPS13 COMT HNRNPK NEK4 NKRF SSR1 MYO1B RALGAPA1 TESC ATP2A2 CRB3 TSHB CDH12 CSTB
GIPC2 DISP1 SLC16A12 RAB33A PLXDC2 CEND1 SETMAR EXT1 PLXNB3 SLC4A9 RAI2 BHLHE40 DMRT2 SLC1A5 LRPAP1 DPYD TSPYL4 RBMXL1 DPM2 ATP7A CRK PIK3C2A GUCY2F RAP1GAP GSPT2
SETDB2 APOE RANBP17 GAD2 BCL7B ATAD5 MECOM CHRDL1 TRPC4 SAE1 GJD2 GSR PPM1E TRAPPC2 COX4I2 RPL10 MAGI2 SGCA PAX8 DPP10 SACS PSMD14 AFF4 SOBP TBP
MMACHC DDB1 PCCB MED10 PIGN ACTG1 ADAP2 DTNBP1 KDM1A PSMG1 RAB28 SLC4A8 SLC1A1 PDCD6IP CADPS2 ASTN2 TP63 TSHR HMGCL MAGED4B MAGED4 PCDH8 CTSA KCNJ3 MTMR12
TPO MYO9A ADAT3 SRPK2 GDI2 CA10 MYO6 FAM20C CLIC6 LRRTM1 TAOK1 PKNOX1 HTR1E EDAR CER1 PFKM SLC5A3 PLEK TGFBR2 EPHB2 TBL2 RBM4 BICD1 FARP1 FOXF1
PRKRA LIN7C B4GALNT1 PHKA1 CEP152 PLCL1 CTNNA1 LEMD3 BSN PABPC1 GABPA MLXIPL SUMF1 TIMM22 RBMX MAP1S LINS1 GABPB1 CBLN1 ARHGEF3 HSD17B4 MVK PIGC FGF4 DCPS
BGN FGFR1

Gene set: intellectual disability
A specific developmental disorder that involves significant limitations both in mental functioning and in adaptive behavior such as communicating, taking care of him or herself, and social skills. (Human Disease Ontology, DOID_1059)
